# voltage-gated calcium channel activity involved in bundle of His cell action potential

Organism: Sus scrofa
Source: Gene Ontology annotations
Aspect: molecular function
Evidence codes: IEA electronic annotation

Enables the transmembrane transfer of a calcium ion by a voltage-gated channel across the plasma membrane of a bundle of His cardiac muscle cell that contributes to the depolarization phase of an action potential. A voltage-gated channel is a channel whose open state is dependent on the voltage across the membrane in which it is embedded.

Genes annotated directly (1):
- CACNA2D1 (calcium voltage-gated channel auxiliary subunit alpha2delta 1): contributes to, IEA

Identifier: GO:0086057
Synonyms: voltage-gated calcium channel activity involved in bundle of His cardiac muscle cell action potential
Parent terms: is a voltage-gated calcium channel activity involved in cardiac muscle cell action potential
